microRNA set: transcription termination site sequence-specific DNA binding (GO:0001147)
Species: Mus musculus
Database: miEAA, GO Annotations indirect mature

microRNAs (2):
mmu-miR-590-3p, mmu-miR-669b-5p
